Organism: Sus scrofa
Source: Gene Ontology annotations
Aspect: molecular function
Evidence codes: IEA electronic annotation

Genes annotated directly (1):
- PRUNE1 (prune exopolyphosphatase 1): enables, IEA

GO term: inorganic triphosphate phosphatase activity
Catalysis of the reaction: H2O + inorganic triphosphate = diphosphate + phosphate.
Identifier: GO:0050355
Synonyms: tripolyphosphatase activity
Parent terms: is a pyrophosphatase activity
